MP_INCREASED_SKELETAL_MUSCLE_FIBER_NUMBER
Mus musculus, MSigDB 2026.2.Mm, Mammalian Phenotype Ontology

increased number of the skeletal muscle fibers, the large multinucleated cells that make up the skeletal muscles

Exact source: MP:0009405

Members (6):
Mstn, Adamts10, Ppp3cb, Dmd, Tmem182, Myh3
